GO Molecular Function Annotations 2023
Organism: Homo sapiens
Source: Harmonizome
curated annotations of genes with molecular functions

transcription termination site sequence-specific DNA binding: SETX, XRN2
  Interacting selectively and non-covalently with a sequence of DNA that promotes termination by RNA polymerase. The transcribed region might be described as a gene, cistron, or operon. (Gene Ontology, GO_0001147)
IDP phosphatase activity: ENTPD5, ENTPD6, NUDT16
oligoribonucleotidase activity: PDE12
poly-ADP-D-ribose modification-dependent protein binding: CGAS, CHD1L, MACROH2A1, PARP2
fatty acid omega-hydroxylase activity: CYP1A1, CYP4A11, CYP4A22, CYP4F11, CYP4F2
G protein-coupled UTP receptor activity: P2RY2, P2RY4, P2RY6
  Combining with a nucleotide and transmitting the signal to a heterotrimeric G-protein complex to initiate a change in cell activity, activated by UTP. (Gene Ontology, GO_0045030)
formate transmembrane transporter activity: SLC26A6
  Catalysis of the transfer of formate from one side of the membrane to the other. Formate is also known as methanoate, the anion HCOO- derived from methanoic (formic) acid. (Gene Ontology, GO_0015499)
lipoprotein lipase activator activity: APOA5, APOC2, APOH, GPIHBP1
  Increases the activity of a lipoprotein lipase, an enzyme that catalyzes of the hydrolysis of a lipid within a lipoprotein. (Gene Ontology, GO_0060230)
L-tryptophan transmembrane transporter activity: SLC16A10, SLC36A4, SLC7A5
alcohol transmembrane transporter activity: SLC75A1, SLC44A1, SLC44A2
  Catalysis of the transfer of an alcohol from one side of the membrane to the other. An alcohol is any carbon compound that contains a hydroxyl group. (Gene Ontology, GO_0015665)
metallodipeptidase activity: ACE, CPQ, DPEP1, MEP1A
  Catalysis of the hydrolysis of a dipeptide by a mechanism in which water acts as a nucleophile, one or two metal ions hold the water molecule in place, and charged amino acid side chains are ligands for the metal ions. (Gene Ontology, GO_0070573)
intramolecular transferase activity, transferring hydroxy groups: ALOXE3
biotin transmembrane transporter activity: ABCG2, SLC27A1, SLC5A6
high-density lipoprotein particle receptor binding: APOA1, APOA2, APOC3
  Interacting selectively and non-covalently with a high-density lipoprotein receptor. (Gene Ontology, GO_0070653)
cGMP-dependent protein kinase activity: PRKG1, PRKG2
  Catalysis of the reaction: ATP + a protein = ADP + a phosphoprotein. This reaction requires the presence of cGMP. (Gene Ontology, GO_0004692)
UDP-sugar diphosphatase activity: NUDT14, NUDT22
  Catalysis of the reaction: UDP-sugar + H2O = UMP + sugar 1-phosphate. (Gene Ontology, GO_0008768)
UDP-glucose transmembrane transporter activity: SLC35B1
silver ion transmembrane transporter activity: SLC31A1
threonine synthase activity: THNSL2
  Catalysis of the reaction: O-phospho-L-homoserine + H2O = L-threonine + phosphate. (Gene Ontology, GO_0004795)
citrate transmembrane transporter activity: SFXN5, SLC13A3, SLC13A5, SLC25A1
  Catalysis of the transfer of citrate, 2-hydroxy-1,2,3-propanetricarboyxlate, from one side of the membrane to the other. (Gene Ontology, GO_0015137)
histone H2AT120 kinase activity: DCAF1
  Catalysis of the transfer of a phosphate group to the threonine-120 residue of histone H2A. (Gene Ontology, GO_1990244)
G protein-coupled ADP receptor activity: P2RY1, P2RY12, P2RY6
  Combining with ADP and transmitting the signal from one side of the membrane to the other to initiate a change in cell activity. (Gene Ontology, GO_0001621)
template-free RNA nucleotidyltransferase: TERT
inositol bisphosphate phosphatase activity: INPP1, INPP4A, INPP4B, INPP5K
  Catalysis of the reaction: myo-inositol bisphosphate + H2O = myo-inositol phosphate + phosphate. (Gene Ontology, GO_0016312)
CDP-glycerol diphosphatase activity: ADPRM
  Catalysis of the reaction: CDP-glycerol + H(2)O = sn-glycerol 3-phosphate + CMP + 2 H(+). (Gene Ontology, GO_0047734)
carnitine O-acyltransferase activity: CPT1A, CPT1B, CPT1C, CPT2, CRAT, CROT
  Catalysis of the transfer of an acyl group to an oxygen atom on the carnitine molecule. (Gene Ontology, GO_0016406)
titin Z domain binding: ACTN2, TCAP
  Interacting selectively and non-covalently with the titin Z domain, which recognizes and binds to the C-terminal calmodulin-like domain of alpha-actinin-2 (Act-EF34), adopts a helical structure, and binds in a groove formed by the two planes between the helix pairs of Act-EF34. (Gene Ontology, GO_0070080)
L-phosphoserine phosphatase activity: PSPH
histone crotonyltransferase activity: EP300
5'-deoxynucleotidase activity: HDDC2, NT5E
